Organism: Homo sapiens
Source: MSigDB C2, Enrichment Map gene sets

Genes (11):
GATA3, IL13, IL4, IL5, MAP2K3, MAPK14, NFATC1, NFATC2, PRKACG, PRKAR1A, PRKAR1B

Pathway: BIOCARTA_GATA3_PATHWAY
